Organism: Homo sapiens
Source: MSigDB 2026.2.Hs, GO molecular function

Members (19):
CRELD1, CRELD2, ENOX1, ERP44, GLRX2, GPX7, GPX8, ITGB3, P4HB, PDIA2, PDIA3, PDIA4, PDIA5, PDIA6, PDILT, QSOX1, TMX1, TMX3, TXNDC5

Gene set: GOMF_PROTEIN_DISULFIDE_ISOMERASE_ACTIVITY
protein disulfide isomerase activity
Exact source: GO:0003756
